Set: Abnormal Pulmonary Interalveolar Septum Morphology MP:0010900
Species: Mus musculus
Database: Enrichr library MGI Mammalian Phenotype Level 4 2024
Set type: genes associated with a phenotype
Resource: http://www.informatics.jax.org/

Genes (12):
Atp7a Egfr Fbn1 Gak Hnrnpa3 Hoxa5 Kl Ltbp4 Pdgfa Robo1 Sftpc Tgfb3
